response to zinc ion
Danio rerio, Gene Ontology annotations

Any process that results in a change in state or activity of a cell or an organism (in terms of movement, secretion, enzyme production, gene expression, etc.) as a result of a zinc ion stimulus.

Identifier: GO:0010043
Synonyms: response to zinc
Parent terms: is a response to metal ion
Child terms with annotated genes: cellular response to zinc ion (3); stress response to zinc ion (4)
Aspect: biological process
Evidence codes: IBA biological aspect of ancestor; IDA direct assay; IEA electronic annotation; IGI genetic interaction

Genes annotated directly (9):
- mt2 (metallothionein 2): acts upstream of or within, IDA PMID:18477665 | involved in, IEA
- slc39a3 (solute carrier family 39 member 3): acts upstream of or within, IDA PMID:18477665
- hvcn1 (hydrogen voltage gated channel 1): acts upstream of or within, IDA PMID:28774948 | involved in, IEA
- slc39a10 (solute carrier family 39 member 10): acts upstream of or within, IDA PMID:18477665
- slc30a1a (solute carrier family 30 member 1a): acts upstream of or within, IDA PMID:18477665
- slc30a4 (solute carrier family 30 member 4): involved in, IBA
- slc30a2 (solute carrier family 30 member 2): involved in, IBA
- slc30a5 (solute carrier family 30 member 5): acts upstream of or within, IDA PMID:18477665
- mtf1 (metal-regulatory transcription factor 1): acts upstream of or within, IDA PMID:17269467; IGI with hpxa PMID:24751692

Further genes annotated to more specific terms (4):
abcb7, glra1, slc30a10, slc30a1b
